# glucagon receptor binding

Organism: Gallus gallus
Source: Gene Ontology annotations
Aspect: molecular function
Evidence codes: IBA biological aspect of ancestor

Binding to a glucagon receptor.

Genes annotated directly (2):
- GCG (glucagon): enables, IBA
- GIP (gastric inhibitory polypeptide): enables, IBA

Identifier: GO:0031769
Parent terms: is a G protein-coupled receptor binding
